negative regulation of response to food
Rattus norvegicus, Gene Ontology annotations

Any process that stops, prevents, or reduces the frequency, rate or extent of a response to a food stimulus.

Identifier: GO:0032096
Synonyms: down regulation of response to food; down-regulation of response to food; downregulation of response to food
Parent terms: is a regulation of response to food; is a negative regulation of response to nutrient levels
Regulates: negatively regulates response to food
Child terms with annotated genes: negative regulation of appetite (19)
Aspect: biological process
Evidence codes: IDA direct assay

Genes annotated directly (1):
- Pyy (peptide YY): involved in, IDA PMID:17065340

Further genes annotated to more specific terms (19):
- Mkks (MKKS centrosomal shuttling protein)
- Gpr45 (G protein-coupled receptor 45)
- Ghsr (growth hormone secretagogue receptor)
- Ppara (peroxisome proliferator activated receptor alpha)
- Nenf (neudesin neurotrophic factor)
- Bbs4 (Bardet-Biedl syndrome 4)
- Mc4r (melanocortin 4 receptor)
- Adcy3 (adenylate cyclase 3)
- Nucb2 (nucleobindin 2)
- Bbs2 (Bardet-Biedl syndrome 2)
- Gfral (GDNF family receptor alpha like)
- Gdf15 (growth differentiation factor 15)
- Ucn (urocortin)
- Pomc (proopiomelanocortin)
- Gcg (glucagon)
- Npff (neuropeptide FF-amide peptide precursor)
- Lep (leptin)
- Cartpt (CART prepropeptide)
- Cck (cholecystokinin)
